# Znf CCHC

Organism: Homo sapiens
Source: Enrichr library Pfam InterPro Domains
Set type: genes whose proteins contain a domain or belong to a family
Resource: ftp://ftp.ebi.ac.uk/pub/databases/interpro/

Genes (23):
- CNBP (CCHC-type zinc finger nucleic acid binding protein)
- ZCCHC14 (zinc finger CCHC-type containing 14)
- IPR001878
- SF1 (splicing factor 1)
- DDX41 (DEAD-box helicase 41)
- RBBP6 (RB binding protein 6, ubiquitin ligase)
- ZCRB1 (zinc finger CCHC-type and RNA binding motif containing 1)
- TUT7 (terminal uridylyl transferase 7)
- LIN28B (lin-28 RNA binding posttranscriptional regulator B)
- ZCCHC8 (zinc finger CCHC-type containing 8)
- LIN28A (lin-28 RNA binding posttranscriptional regulator A)
- ZCCHC9 (zinc finger CCHC-type containing 9)
- SRSF7 (serine and arginine rich splicing factor 7)
- TUT4 (terminal uridylyl transferase 4)
- RTL3 (retrotransposon Gag like 3)
- RBM4B (RNA binding motif protein 4B)
- CPSF4 (cleavage and polyadenylation specific factor 4)
- ZCCHC7 (zinc finger CCHC-type containing 7)
- ZCCHC3 (zinc finger CCHC-type containing 3)
- RBM4 (RNA binding motif protein 4)
- ZCCHC13 (zinc finger CCHC-type containing 13)
- PEG10 (paternally expressed 10)
- ZCCHC2 (zinc finger CCHC-type containing 2)
